GO term: U2-type spliceosomal complex
Species: Candidozyma auris
Database: Gene Ontology annotations
Description: Any spliceosomal complex that forms during the splicing of a messenger RNA primary transcript to excise an intron that has canonical consensus sequences near the 5' and 3' ends.
Identifier: GO:0005684
Synonyms: major (U2-type) spliceosomal complex; major spliceosomal complex
Parent terms: is a spliceosomal complex
Child terms with annotated genes: commitment complex (1); U2-type prespliceosome (2); U2-type post-mRNA release spliceosomal complex (1)
Aspect: cellular component
Evidence codes: IEA electronic annotation

Genes annotated directly (3):
- B9J08_000188: part of, IEA
- B9J08_001782: part of, IEA
- B9J08_003547: part of, IEA

Further genes annotated to more specific terms (3):
B9J08_003080, B9J08_004495, B9J08_002121
